TG(20:2n6/22:5(7Z,10Z,13Z,16Z,19Z)/18:4(6Z,9Z,12Z,15Z))
Homo sapiens, Harmonizome dataset HMDB Metabolites of Enzymes

Link: http://www.hmdb.ca/metabolites/HMDB53622
Set type: metabolite
Association: protein-metabolite associations by manual literature curation
Measurement: association by literature curation

Genes (34):
PNPLA3, DGAT2, SLC27A1, CPT1B, PNLIPRP2, MTTP, LIPF, CEL, PNPLA4, CD36, APOA1, MOGAT2, MGLL, PLB1, PNLIPRP1, MOGAT1, LPL, DGAT1, LIPE, APOB, LIPC, CES1, PNLIP, APOA4, P4HB,
APOA5, LIPG, MOGAT3, APOC3, CETP, LIPA, CPT1A, APOE, CPT2
